Organism: Homo sapiens
Source: Harmonizome dataset GAD High Level Gene-Disease Associations
Set type: disease
Association: gene-disease associations curated from genetic association studies
Measurement: genetic association by data aggregation from genome-wide association and other genetic association studies

Genes (2120):
APOE, LRRK2, MAPT, PRKN, BDNF, SNCA, MTHFR, ACE, SLC6A4, COMT, PRNP, PSEN1, IL1B, A2M, IL1A, TNF, DRD2, ABCB1, DRD3, IL6, PINK1, PON1, CYP2D6, NOS3, SLC6A3,
MAOA, MAOB, HFE, CTSD, GBA1, HTT, ESR1, UCHL1, GSTM1, SOD1, HTR2A, MECP2, GRN, BCHE, CST3, LRP1, IL10, CYP46A1, KCNN2, DRD4, APP, GSTP1, BACE1, SORL1, GSTT1,
PSEN2, HLA-DRB1, TF, SERPINA3, IDE, TOMM40, PARK7, HLA-DQB1, SCN1A, APOC1, CHAT, VEGFA, TOR1A, CACNA1A, LDLR, NR4A2, GAB2, NOS1, GABRG2, CLU, SOD2, ABCA1, ATXN1, NCSTN, HTR6,
NAT2, HTR2C, TFAM, MPZ, GRIN2B, NQO1, ATXN3, PON2, CENPC, IL1RN, CYP2C9, FMR1, MME, TARDBP, MPO, TGFB1, TBP, CUL2, PICALM, HLA-A, CHRNA4, CYP19A1, NOS2, DBH, CHRNB2,
AGT, PMP22, DPP6, OPRM1, STH, DRD5, APBB1, UBQLN1, PLAU, CH25H, MMP3, CETP, LPL, CR1, GJB1, ATXN2, SCN2A, ESR2, TTR, MTR, GABBR1, SORCS1, CYP1A1, CYP1A2, HMOX1,
DISC1, MMP9, GSK3B, IFNG, GSTO2, GSTO1, VDR, CYP2E1, SMN1, MTHFD1, PTPRD, FAS, CCR5, LTA, CBS, ATXN8OS, CHRNA7, DAPK1, OLR1, BIN1, PRND, ICAM1, CYP17A1, PPARG, IL4,
NSF, CCR2, MEIS1, DRD1, HTR1A, GCH1, CTNNA3, FUS, CYP2C19, NNMT, GNB3, POLG, TFCP2, PTGS2, F2, SEMA5A, EPHX1, OGG1, DCDC2, CCL2, SERPINE1, GAK, ADRB2, CD14, FGF20,
AGTR1, LIPC, ALOX5, F5, DLST, BTBD9, ADRA2A, FTL, SCN1B, HTR1B, TH, EGR2, NEDD9, KCNS3, HDAC9, GABRB3, LRPAP1, LMNA, APOB, IPO5, DLG2, PIN1, COL22A1, MTRR, CAST,
PITX3, TPH1, TP53, DGKQ, SHB, KCNIP4, KIAA0319, CXCL8, CSMD1, GSTM3, ATXN7, NECTIN2, HMGCR, SMN2, CHORDC1, CXCL12, AR, PCDH11X, CNTN5, HLA-B, ADGRL2, EDNRA, EDNRB, APOD, MMP1,
ALDH2, IFNK, DTNBP1, PLCE1, TPH2, TENM4, VLDLR, MAP2K5, CA12, HCRTR2, GABRA1, TNK1, PDYN, PON3, CDH4, DNAAF4, ERBB4, BLMH, PRKCQ, IL2, TLR4, BST1, CFH, NPC1, WNT3,
ADAM10, SPAST, HNMT, AGER, ALDH5A1, SNCAIP, HLA-DQA1, NBN, CALB1, IMMP2L, PCDH19, IL18, APBB2, APOC3, HSPG2, HSPA1A, AQP4, EFHC1, HP, ECE1, ALAD, CREM, JPH3, KCNJ10, ADRA1A,
GRIK2, KIF11, APOA1, SGCE, ATP1A2, GRIN2A, NDUFV2, CRP, CUBN, NQO2, GAPDH, CACNB2, SLC2A13, CAT, SIRT1, ATN1, NOL4, CPT1B, BACE2, PPARGC1A, PPARA, IMPA2, LRRTM1, AKAP13, NR1H2,
NYAP2, ABCC2, LIPA, ACHE, GAPDHS, FARP1, PLCB1, SCN7A, PCK1, C3, CP, IL1R1, RBMS1, KIFAP3, ADORA2A, GC, CYP2C8, STX1A, ITGA8, ITGA2, CADPS2, SLC18A3, SLC18A2, PLA2G6, UNC5C,
ADAM12, PCSK2, MPHOSPH6, ADSS2, XRCC1, MCCC1, GSTZ1, DAOA, NAT1, ADGRL3, MOBP, LRAT, THRB, THRA, FLRT2, RGS2, HSD11B1, PGR, TYMS, DOCK1, SCNN1A, FGF1, ITGB3, FGB, MSRA,
CHRNA2, IGF2, SST, SNCG, NRIP1, HPSE2, RAB29, MEFV, CAMK2G, KCNMA1, CTLA4, APC, IL4R, ABCG2, UBE2D1, CAV1, ZFP64, PRKG1, TPK1, STARD9, MGAT5, SHMT1, FGF14, PARP1, RFC3,
NCAM1, NELL1, KCNK17, TCN1, TNMD, TCF12, SNX10, NRG1, PSAT1, PITX2, CD33, ADAMTS14, GALP, NPY, SH3GL2, RXRA, PSMF1, ETV6, ANKK1, MDM4, SREBF1, SPP1, F7, DNAJC1, YWHAZ,
GABRA5, GRIA1, ADH1A, EML1, NUDT1, RWDD3, AKT1, CNTNAP2, SOX11, PPARD, ETM2, TRA, PGBD1, CCKAR, ELF5, RNF14, RIT2, LHCGR, NDRG1, NTRK1, NTRK2, MBL2, VPS41, AAK1, PTEN,
ELAVL2, PTPRA, TNFRSF1B, ACTA1, FYN, CALCA, CYP3A4, HCN2, HLA-DRA, IL7, CCK, ADGRB3, TACR2, IGF1R, ASIC2, SOAT1, SLC41A1, CNTN4, CDKL5, CRYBG1, PDCD6IP, CYLC2, IFNGR1, ADRB3, ADD1,
ZNF224, KCNQ3, HTRA1, CNNM1, PANK2, YAP1, PDE4B, SELE, SELP, CFB, GCNT2, PDK1, PSMB9, DENND2B, PPP3CA, ADRA2C, MARCO, PLA2G7, DKK1, PACRG, BOK, LMX1B, CNR1, ASTN2, PITPNC1,
TIMP1, ADCY8, ADCY9, OSR1, BCL2, ABLIM1, SUPV3L1, NOTCH4, NOTCH3, TRIM8, DCC, RGS4, HSPD1, CTSS, NT5C1B, NT5C1A, GSTA4, NLGN1, HTR1D, EPHA4, CYP3A5, SLC4A3, DCTN1, ITGB2, ITGB6,
MAT1A, FGG, SCN9A, CCKBR, LRP2, TEAD3, CHRNA3, FSHR, PRPH, GDAP1, RELN, NFKB1, SIAH1, ADARB2, THBD, CPVL, PCDH15, ALPG, VTI1A, SEC14L1, UPF2, IL13, AKR1B1, SOD3, DAB1,
CRHR1, APBB1IP, SGPL1, RFC1, CDH11, CDH10, FXN, HMGCS2, ELAPOR1, SCD, CAMK2D, KLF6, RARB, CYP2A6, HSPA1B, ELP1, HSPA1L, FTH1, ULK2, STK11, HCRT, SV2C, SV2B, EHF, PLXNC1,
TFB2M, SYN2, GABRB1, EDN1, PLAT, GRIN1, CNTF, IGFBP3, BRD2, DMD, CSNK1G2, NPPA, NEK6, SIGMAR1, PLA2G4A, PLA2G4D, COL11A2, HSPB1, IREB2, SCGB1A1, HMOX2, VAPB, ZWINT, PDGFRA, BAG3,
ATXN10, CYP2B6, TSN, FUT1, GHR, F13A1, CHRM2, CHRM1, JUN, VCAM1, TRPM3, NCAM2, ANKRD2, SPTLC1, MFN2, GABRG3, GRIK1, GRIK4, TBXAS1, CASR, BRAF, KCNK12, TCN2, LPA, ASCL1,
SLC25A27, NEFL, NEFH, OTX2, APOA5, SLIT1, MYRIP, DBT, PRDX3, AXIN1, MMRN1, ADAMTS16, RBP4, TRAF2, TRAF6, GRM4, GRM5, FLT1, PFKFB3, MAP3K8, MAP3K7, FGF2, SGCG, SGCZ, EMC1,
ANK1, ANK3, CENPF, NR4A1, DNAH11, EPHB1, GAD2, PRDM2, ABCA7, ABCA5, ABCA2, NCR2, SPTB, GORASP2, CORO2B, MAP2K4, SPR, MRPL50P1, MTCL1, CLCN2, BMP7, BMP4, BMP2, RASSF4, ACAT1,
HLA-DRB5, IL6R, C1R, MGMT, SHH, LGI4, LGI1, ATP8B4, STC2, MX1, KCNE3, SREBF2, FTCD, PER3, HPGD, MKI67, PCDH7, ATF6, CYP1B1, IRS1, FGFR2, FMN2, TNFAIP1, RET, REN,
VAMP2, MYOM2, SNAP25, TNFSF11, SFXN2, TFB1M, ADH1C, SH3BGRL2, CDC42, CSMD2, APOA4, NINJ2, CACNA1H, CACNA1C, CACNA1E, PAX7, PAX6, PAX2, DSG3, KCNJ9, UCP3, CLSTN2, EHHADH, NME7, LEPR,
SCARB1, TRPC4, USF2, USF1, TCF7L2, BICC1, PCBD1, CASP7, KCNB2, SOX17, PDLIM1, UGT1A6, TNFRSF6B, PPARGC1B, PRICKLE2, CD1E, CELF2, VANGL2, ALOX12, SEMA6D, EFNA5, PPP3R2, SQOR, JAG1, USP24,
KEAP1, SLC6A2, HTR7, PVT1, TRPS1, GCLC, NFE2L2, RBBP6, SOX3, CYP11B2, AGTR2, RYR3, LOX, LTC4S, ATM, UCP2, NDUFS4, NDUFS7, HHEX, ELAVL4, PTTG1, GABRB2, LTBP1, TNFRSF1A, NPHP1,
ULBP2, HAP1, CDK5, B4GALT6, TLR3, MYH13, MIF, PLCB2, TBX3, SEMA3A, TOX, CCR3, CDKN2A, GSS, ATP2B2, AASDHPPT, BARX1, SAA2, HIF1AN, HIVEP3, ARHGAP18, FASLG, CSF2, TXNRD1, GPX1,
KL, AMOT, GATA6, GATA2, GATA3, HTR3A, KAT6B, SELL, LY6E, HSPA2, HSPA5, HSPA8, PPP2R2B, ADRB1, DECR1, SLC2A9, CREBBP, KCNQ2, RSU1, CNNM2, CAPN5, AANAT, BANP, DDC, PLG,
MT3, BTBD3, NFIA, ITGA6, CHST3, CHST2, CHST4, ITGAL, IGF2R, CPEB4, CPEB3, ABAT, PHOX2B, ITGA2B, DLGAP1, PTPN11, CCDC175, SEC61A2, ALPL, DDIT3, ATP5F1C, NPC2, SRD5A2, PSMB8, TAP1,
TAP2, SLC18A1, RALBP1, SLC17A6, SLC17A1, LIF, ADRA2B, SYT1, NPY2R, MCL1, SORBS1, EOMES, GHITM, VGF, EPB41L3, LMX1A, ADAM17, SHANK3, PCSK9, PCSK1, PCSK6, PLTP, WNT10B, MRPS35P1, CPN1,
CDC42EP3, C4B, ADCY2, ELAC2, MACROH2A2, OPTN, BHMT, ACACB, PLA2G2D, LHPP, ELP3, RIN2, RIPK2, ACTN3, GDI2, FOXF2, RTN1, SLK, PHYH, ADIPOR2, ADIPOR1, MARK4, H6PD, PGBD3, POMT1,
POMT2, AIF1, GPC5, ALDH3A2, CSF1R, PAH, DCN, CDH23, EIF4EBP1, ERCC6, RGS6, RGS8, RGS9, MLYCD, GAMT, H1-2, SOS2, SOS1, GNMT, GTF2H1, IFNW1, OCA2, VSNL1, NCOA4, FBN1,
AOAH, IDI2, HOXA1, FUT2, ATP10A, CTSH, CTSK, CTSG, CTSZ, PNLIP, CRHBP, KLC1, VWF, NTN4, IFNA21, NRP1, GSTA5, GSTA1, GSTA2, GSTA3, CRADD, TNKS2, TXN2, YWHAH, CHST15,
PPIF, TDP2, AMT, GLRB, EPHA1, COL9A2, COL9A3, ARL3, BBOX1, LINC00520, KNTC1, PLCL1, ITGB1, FGA, EXT1, MAP3K20, GADD45G, KCNV2, ITGA11, LRP6, LRP5, LRP8, DAAM1, HLA-DQA2, MSR1,
ANKMY1, HK1, CHRNA5, LINC00310, CDCA7, SPRED2, FDFT1, IGF1, CYP27A1, NTF3, SLCO1A2, ENO2, EGR3, PRDM9, COL6A1, COL6A2, MRPL11, MRPL19, SNCB, NFKB2, FBH1, DOCK2, GRIN3B, NFATC2, NFATC4,
PCDH18, PVR, COL17A1, VTI1B, CHI3L2, FOS, COMP, IL11, MROH8, MS4A2, DNTT, KCNN3, SORCS3, MAPK1, CCL11, CCDC180, P2RY11, P2RY12, LMOD1, DAB2, CDYL, PHF1, ENTPD1, TNFRSF10A, TBXA2R,
CDKN3, APBB3, DIAPH3, GABRR2, HSD17B3, PARD3, IL36R, TNFRSF21, SLC29A2, MRAS, ACADSB, ERCC1, ERCC2, ERCC4, MRPS16, PFKP, APOC2, BECN1, OXA1L, CDH19, HTR1E, HTR1F, BCL2L1, ITSN2, PCMT1,
ABL1, ABL2, SLC6A12, SLC11A1, SRA1, CD5L, CTBP2, GART, GARS1, FRAT1, SC5D, MTIF3, CAMTA1, ERO1B, DNMT1, HMGCS1, TAC1, KRAS, ADAM8, ADAM9, FEN1, ACVR1, SLC4A1AP, LHFPL2, TLL2,
WFDC2, RIMS1, KLF7, KLF5, KLF3, REST, RARA, NODAL, LCN1, CDHR1, SALL4, MFHAS1, DGCR5, NOX4, QDPR, PTGIS, PTGIR, MXI1, DXO, CRTAC1, AHR, AP3M1, AP3M2, HHLA2, MTHFD2,
MAT2A, ADORA1, ADORA3, BTNL2, COL21A1, TNXB, ADGRA1, ADGRA3, OTC, SV2A, HSD17B12, TESPA1, PLCG2, MT2A, POF1B, TUBB, HDAC1, HDAC6, CST8, PLA2R1, CEBPB, CEBPA, RGSL1, MAN1A2, ATIC,
ZBP1, LCT, RARG, SYN3, SYN1, SELENOP, ANKRD6, DNAH12, RGS10, B2M, PSAP, SMAD3, F10, TCEA1, RFX4, IGFBP2, IGFBP1, IGFBP4, IGFBP5, CLIC5, CDC5L, KIR2DS5, KIR2DS2, BRD8, GAB1,
PSD, CSNK1G3, ABCG1, PRKACB, SPG7, KCNK2, SCAF11, MYF5, CAVIN3, SULF1, KIAA1549, ICMT, ITGBL1, ACOX3, KRT8, RECK, INSR, SPTBN2, TFAP2C, TFAP2B, MRPL39, RPA1, RREB1, ZNF365, PRF1,
BAIAP3, APOF, APOM, APBA1, APBA3, RAI1, TTBK2, MRPL43, NGB, AS3MT, STAB2, CHN2, KIR3DL1, KIR3DL2, KIR3DL3, HS3ST4, HTR2B, ACF, ME2, MPZL1, CPE, CPQ, DOC2A, GABRQ, GABRE,
GABRD, TM9SF2, NGFR, GRIA3, SUFU, PLA2G4B, CHRFAM7A, ELN, HIP1, CYBA, RORA, FRS3, B4GALT1, NAV2, BOLL, CSPG4, TAF4, TAF1, FOSB, PDCD4, PDCD1, IL12B, IL12A, PDCD10, MGST3,
GMDS, VAPA, ACTR1B, DEFB112, DMBT1, CALML3, PDGFRB, JCAD, RUFY1, RUFY2, BAG1, MAPK14, TARBP1, SLC27A2, ALOX5AP, MMD, ALOX15B, SLC24A2, RGR, ABCA12, CDH8, POU3F2, AHCY, SP100, TIMP2,
EPO, SCN3A, HLA-C, PRKRA, DLG5, PPEF1, SHTN1, PNMT, PEX11A, PAFAH1B1, GH1, MT1F, AQP10, CHRM5, CHRM3, GLRX, MMP2, LDLRAD4, KIF26A, ATL1, NPAS3, NFAT5, UBD, FGF13, FGF12,
KCNJ11, RAD1, GCM1, RHAG, LAMP3, LAMP1, ASAH2, TRPM7, BCAS3, BCAS1, CD80, CD86, GALNT12, PTBP1, PIK3R1, MAPK8IP1, ANKRD7, PDGFB, FHIT, ABCD1, DGAT1, KIR2DS4, KIR2DS3, KIR2DS1, KCNH5,
KCNH7, KCNH1, ZNF292, SLC28A1, DNAJB2, CELSR2, CELSR1, SVIL, CYP7B1, RRAS2, PTPN1, PTPN6, FOXO3, OSTF1, HTR4, CCNI, ST18, SDHB, LHB, HMGB1, PDE10A, RALB, DNAJB9, DNAJB1, DIDO1,
GLRA1, ATP6V1C1, PPP1R3C, PPP1R3A, INPP5F, ANXA7, M6PR, SSX1, PYGB, SLC19A1, HOXD13, MAP3K21, UPF3A, NTNG1, ANGPTL4, MMP16, MMP12, MMP19, CDAN1, AHSG, GATB, EGLN3, IL18BP, SERPINC1, CLN3,
CLN8, CLNK, HRAS, EFEMP1, WNT5A, PAPSS1, TXN, PAPSS2, WRN, LTB4R, POLE, POLL, GGH, IL17B, JAM2, GALNT1, KIF1B, LOXL4, CACNG3, POGLUT2, MICU1, NEFM, NRG2, EIF4EBP2, STAG2,
HMGA2, IRX4, IRX3, GIT1, GHRH, SPARC, NFRKB, SLIT3, SLIT2, NOLC1, TAF5L, TCF7, PRDX5, PRDX4, PRDX2, PRDX1, CSTB, OR52K3P, APCDD1, ACAD8, ADAMTS18, GALC, FCGR3A, FCGR3B, EYA1,
CTIF, RASGRF1, GALNT17, PRPF18, TRAF1, TRAF3, TRAF4, TRAF5, GRM3, HOXB9, MICB, MICA, OSBPL10, EN1, EN2, CDKAL1, VKORC1, COL25A1, MS4A6A, PITRM1, RNASEL, SDC2, SGCD, CNTN2, LEP,
DGKH, DGKB, CNDP1, TECTB, COL2A1, FOLH1, EXOC4, CENPE, NET1, TRIB3, NKX2-8, NDUFB9, NDUFB8, NDUFB7, NDUFB6, NDUFB5, STAP2, STAP1, CDK5R1, EPHB2, RYR2, DCLRE1A, SPAG6, TENM1, BIVM,
IL18R1, RXRG, RXRB, SCN8A, EFNB2, ITIH2, ITIH5, TNFSF9, TNFSF4, SNTG1, YME1L1, CHRNB4, PLXNA2, MAP2K1, MAP2K6, SCAP, GRPR, SP4, ATP2A3, RNF114, CREB1, NRXN1, TMC3, API5, RAC2,
VCL, VCP, CLCN6, KIR3DS1, GALR3, MRC1, BCR, NMU, MYO10, PTGS1, BMP3, BMP1, DR1, PRDM15, PRDM13, ADH5, ADH4, BCAT1, CYP26A1, NOVA1, DIO1, DIO2, IL2RA, IL2RB, BHMT2,
HLA-DRB3, HLA-DRB4, PRKAA1, DDX21, TRUB1, PARD6A, GNAS, GNAL, NMNAT3, UBE2I, COQ3, RNF8, WNT8B, HIPK3, CDKN1B, FERD3L, IGFBP6, S100A5, S100A6, S100A2, SEC24A, SEC24C, PHEX, NUDT13, STX6,
BRCA1, BRCA2, KIF24, INSIG1, GTPBP4, STC1, NEUROG2, TRIM47, MTHFS, PLP1, MAD1L1, CCNE1, TTPA, CR2, KCNE2, CSNK1D, C1QB, SERPINF2, BACH2, KCNIP3, KCNIP2, MINPP1, CA10, RAB25, GLRA3,
GLRA2, SFMBT2, ELK3, COX10, ARPP21, COX15, TOR1B, PER1, CTDP1, TDRD1, CACNB4, TACC2, PTGER4, PTGER1, PTGER2, PTGER3, CTNNAL1, B3GALT2, GUCY2D, GFPT2, INA, ABCG5, EPS8, BAAT, SFTPD,
ADAMTSL1, SARDH, CA9, IRS4, IRS2, AMD1, ROBO2, FGFR3, FGFR1, CXCL1, DCTD, PTGFR, NDUFA6, NDUFA7, NDUFA3, NDUFA8, NDUFA9, NT5C2, TNFAIP3, TNFAIP2, KIR2DL5A, ARSA, ARSB, HEXA, FBLN2,
SCN5A, ZNF239, MRE11, VAMP3, NR2C2, FBXO3, FBXO7, FBXO8, TAL2, MID1, FLI1, KCNMB3, KCNMB4, TMEM240, LITAF, DIRAS2, SFXN4, CCT5, ASPA, CIITA, CTNNB1, WNK1, SNX5, FABP3, AKR1C1,
NPY5R, OPRL1, ADH1B, RAF1, EFNA3, APEX1, ASB13, RPP38, RPP30, FDPS, CHGB, GDNF, FOLR2, FOLR3, OLIG2, GFAP, TCL1A, PRX, DLD, EPHX2, RPLP1, NINJ1, CACNA1I, BMP8A, BGLAP,
PRKAB2, PRKAB1, DDR2, KCNJ3, KCNJ2, KCNJ6, CMYA5, CSTL1, RNF41, UCP1, TEC, MSS51, ALS2, AP1M1, CDKN2B, WT1, CCL3, CCL4, CCL5, CCL8, HCCS, TIAM1, GSTM4, GSTM5, CPT1A,
DUSP10, EPC1, NRAP, SBNO1, P4HA1, PPP1R1B, NF2, NF1, IL5RA, PPP1R10, TRPC3, SPRY4, TNFSF14, PZP, GBF1, ERN1, CASP1, CASP8, SRP19, ASPM, KCNB1, BLZF1, ZDHHC8, OR2S2, RTN3,
HGF, WFS1, ELMO1, BTLA, TNNI3, TMEM245, GAL, NDST2, GFRA1, GFRA2, NBEA, GLUD1, UGT1A1, ADIPOQ, JRKL, CD40LG, ATE1, HOMER1, ISM1, CCRL2, AKR1C4, EPS8L3, NXPH1, CX3CL1, PRICKLE1,
HTR5A, CCN4, PTGES, ADK, JUNB, CD1D, CD1A, AFF2, DYRK1A, LRRTM3, COBL, ALOX15, SEMA6A, LMAN1, NPPB, ROBO4, PPP3R1, SCG2, SCA18, BNIP2, BNIP3, TP73, JAG2, CCSER2, ADAMTS9,
NETO1, MYO3A, TREM2, SLC5A7, SLC6A6, MAPRE2, NR1H4, FGF23, ERDA1, SPOCK2, BTN3A2, GCLM, NR3C1, SEC23IP, CSRP3, PDE6C, MVK, ALB, P3H3, STK17A, INHBA, NCALD, MAL2, CD9, BTAF1,
ABCC8, ABCC9, ENPP1, PTMS, DNM2, RFXAP, CRYAB, SLC33A1, LDHA, FOLR1, CAMK4, HRH1, COL4A1, HLF, MCM10, SIX3, UQCRC2, XPNPEP1, KHDRBS3, GJA1, GJA5, FOXL1, RTKN2, CADPS, HABP2,
SRF, EIF2AK3, PLAUR, NTRK3, GPR6, HNF4G, HNF4A, CRYZ, AKAP6, AKAP1, PCLO, SORT1, MAP3K6, CDK5RAP1, BAX, BAD, MEP1A, ANGPT1, ANGPT4, HAAO, TBX20, FAM3D, PKNOX1, PKNOX2, KLK1,
NDUFS1, NDUFS2, NDUFS3, NDUFS5, NDUFS6, NDUFS8, MICAL2, PTPRR, DNMT3A, SNRPN, ZDHHC16, PRKAG3, NFIL3, HINT2, E2F3, LIPF, HDC, IL12RB1, RBBP5, CAPN10, IL1RAPL1, IL1RAPL2, RNASE4, IL15RA, NKX2-3,
UBAP2, UBAP1, PEX7, GNAI3, POMC, GGT1, PTPRE, PTPRC, IFIT2, IFIT1, CACNA1G, TNFSF13B, TFPI, CRAT, MBD5, SLC25A16, VIP, VIT, STAR, STAM, FIGN, IRF1, IRF4, NRF1, LCAT,
ACMSD, KIN, EDAR, TNFRSF14, FOSL2, NDUFA10, RHOBTB1, VIM, WNT11, CCNG2, LRP1B, AGA, PIK3CA, ZSWIM8, PIK3C3, MAF, COL1A1, HMCN1, CTH, ARF1, CD44, FPGS, PAK4, PAK5, PAK1,
PAK2, GAS2, SMARCA2, FCGR2A, CALCR, FCER2, ANXA11, ANXA13, NR1I2, GRB2, ULBP3, DSCAML1, MSX1, MSX2, HCN1, PEPD, ACP1, CACNA1S, PRSS12, BTRC, MTMR7, MTMR2, TEK, STXBP1, PRKCH,
PRKCB, PRKCE, PRKCG, PPIL2, KCNAB1, IL3, IL9, DPP10, CMAHP, TLR5, SSBP3, L1CAM, GDF10, RPH3AL, GZMB, MYH10, PIK3AP1, HACD1, PGF, PGP, NDUFC2, GHRHR, ZNF25, ZNF23, ARNT,
MC1R, RUNX2, RUNX3, RUNX1, SLC9A6, SLC9A1, SLC9A3, PLCB4, TBX5, FAH, AMY2A, CCS, OAT, COG2, LZTS1, NDUFAB1, ADGRB2, RNMT, SLC12A2, SLC11A2, STK24, DVL1, CCR1, GSR, IDS,
DLC1, GLI2, ORC4, ORC5, CNTFR, TACR1, KIAA0586, SASH1, SAA1, PPM1E, GCFC2, C9, C5, NFKBIA, BLNK, SOCS1, PPP2CA, IL1R2, PTH, PTS, ITPR1, OPN4, HIVEP1, HIVEP2, ARHGAP12,
CSTF2T, TAS1R2, GTF2E2, FRK, MSH2, RBMS3, RBMS2, DAD1, GDF2, GDF7, SLC35A3, POP1, PRG1, LTF, HNF1A, CSF1, TXNRD2, DUSP18, CDKL1, DUSP13B, POU2F1, PCCA, MS4A3, SYT11, ATP6V1G1,
KDR, NDP, COL13A1, MYC, TBC1D1, HSPA12B, HSPA12A, GPM6B, GATA1, CCND3, CCND2, ABCA9, FH, NDUFV3, NDUFV1, LAMA2, F3, F8, HS2ST1, C1QA, PKHD1, CSK, CLOCK, SH3BP5, KCND3,
UGT2B7, SERPINA1, SCAMP1, THBS4, SCP2, HSPA6, HSPA4, SYNPR, PELI2, UXS1, RPN2, GCK, PAPOLG, SLC25A4, KIF5B, IFNGR2, VDAC2, VDAC1, NEBL, NEURL1, PROX1, TFF2, TMPRSS6, HIP1R, CHUK,
DHFR, MELTF, SLC1A7, SLC2A4, SLC2A1, TBC1D32, HUS1, MLN, ADD3, PKD2L1, FMO1, IK, STK39, SLC71A1, NDUFB10, STMN2, BCAN, ELOVL4, DUSP5, MTF1, CNP, RIC1, SEMA4D, SEMA4F, SEMA4G,
ACTA2, KIR2DL3, KIR2DL2, KIR2DL1, KIR2DL4, PEA15, CRAMP1, LDB2, LDB3, LDB1, ADGRG6, ADGRG3, ADGRG2, TPT1, PHF12, PNLIPRP1, PNLIPRP2, CAPN3, CAPN2, TYROBP, AK5, PANK1, PANK3, IGL, FAM167A-AS1,
GPX4, HPS6, HPS1, TNFRSF11A, TNFRSF11B, NIN, MYO5A, OTOA, SPMAP2, PDE4D, BMPR1A, SUCLG2, HAO1, HAO2, SFTPA2, SFTPA1, CD2AP, CPS1, NFIB, NFIC

Set: neurological
